Set: Proteins with Altered Expression in Cancer-Associated Histone Methylation
Species: Homo sapiens
Database: Enrichr library Elsevier Pathway Collection
Set type: genes taking part in a curated pathway
Resource: http://www.transgene.ru/disease-pathways/

Genes (11):
MECOM SUV39H1 SUZ12 NSD3 SMYD3 KMT2D PRDM2 PRMT1 EZH2 PRDM1 NSD2
